# positive regulation of cell projection organization (GO:0031346)

Organism: Homo sapiens
Source: miEAA, GO Annotations mature

microRNAs (1):
- hsa-miR-21-5p
